Organism: Homo sapiens
Source: KEA3, GTEx.coexp library
Content: genes co-expressed with the kinase across GTEx samples

Co-expressed genes (300):
RIT1, SH2D3A, DUSP11, KLK10, PPP1R15B, SOX7, SOCS3, EVPLL, ALDH3B2, TMEM79, EFNA4, FZD10, RHOD, SLC10A3, NCCRP1, CAPG, ENDOU, MAB21L4, IER3, SNORA48, NFKBIZ, CAPNS2, ARK2N, GJB5, GRB7,
RNF225, ITPKC, MIDN, NMU, CNFN, IL1RN, SMAGP, YOD1, GRHL3, GLTP, EMP1, SLC61A1, PRICKLE3, PLD2, UBAC2, VPS4B, PRRG4, SERTAD1, RPS6KB2, NAGK, EDAR, CASP4, NAPRT, LTB4R2, PYM1,
ZSWIM4, FAM110A, SPINT1, IPPK, DBNL, S100A16, RNF135, ABT1, IL18, TBC1D10A, DHRS1, C6orf132, METRNL, ATG9B, RIOK3, ERO1A, VSIG10L, ACOX3, GPR87, ZNF185, PHLDB3, SPINK5, TEN1, RAB35, IQANK1,
VAV3, AQP3, N4BP1, OVOL1, KCTD11, RHOV, EIF4A3, PNP, SOX15, RAP2B, CARD14, RNF222, LINC02178, CHIC2, CCDC137, C1orf116, KLK11, MPZL3, CD99P1, PTK6, TUT7, ATP11B, CLIC3, NLRX1, FAM110C,
SLC10A6, IRF6, SH3GL1, TGM3, TTC22, CCDC12, S100A14, CRABP2, C19orf33, FOSL2, ABHD5, KLF5, LY6D, IVL, SOWAHC, FABP5, REEP4, CAPN1, TET2, TMOD3, TRIM16, TNFRSF10A, NFE2L2, TPRG1, DSG3,
PRSS27, KRT78, GNAI3, SACK1A, GJB3, KLF3, PLK3, PGM2, EREG, JUP, GNB2, CRNN, TPRXL, LAD1, GDPD3, HES2, ITPRIP, SPRR3, LINC02560, TBC1D2, SACK1C, TDG, PPL, RAB38, DGKA,
MACROH2A1, MAP3K8, DTX2, TGM1, SERPINB8, CRYBG1, HNRNPA1P33, RCOR1, B4GALT3, SIAH2, EPS8L1, SCEL, PLEKHN1, PLEKHM1, N4BP3, BARX2, GALNT1, ARHGAP27, CALML3, RCC2, TBC1D22B, BDKRB2, PPP2R2A, EPHX3, SACK1H,
PLA2G3, GPR157, ZNF410, MALL, AMMECR1, BCL10, SH3BP1, CSTA, RIPK4, NIPAL1, SULT2B1, PADI1, SERPINB13, TMEM40, SLC25A43, SACK1B, PKP3, EPHA2, PLP2, TCP11L2, BICD2, RARG, A2ML1, ZC3H12A, SDC1,
UPP1, ETV3, LTB4R, CLCA2, TMPRSS11GP, CCDC120, ARHGEF5, ZNF800, NDEL1, CRCT1, CWH43, B3GNT8, MYC, BACH1, SBNO2, TCAF2, PPP1R13L, EVPL, ASCC2, TRIM29, RAET1L, TLE3, SEMA3F, CRYBG2, PGLYRP3,
TMEM154, SERPINB1, EIF6, STK24, TMPRSS11F, OSTF1, MUC21, ZDHHC13, MAP2K3, IL20RB, SERPINB5, SFN, SERTAD2, MAL2, ARF6, NUAK2, RAET1E, GID8, APRT, MROH6, ZBTB7B, DSG1-AS1, BLVRB, PELI1, SERPINB2,
DAPP1, IL36R, TICAM1, E2F2, SLURP1, NOD2, MTA2, PUSL1, CDCP1, ZDHHC5, PTBP3, CYSRT1, GRHL1, ZNF750, UGCG, WDR26, GSDMC, SIRT7, LPAR5, MARK2, MAPK13, HECA, RNF223, BNIPL, TMEM184A,
KLK8, ORMDL2, C15orf62, GNA15, CERS3, DSC2, NECTIN4, MPZL2, RAB25, PPP4R1, TSPO, PITX1-AS1, EPHA1, RHBDF2, TACSTD2, APEX2, LYPD3, NBEAL2, MAST4, PRDM1, SACK1G, LINC00958, ARPC2, ZNF562, KCNK6

Kinase: PIM1 (Pim-1 proto-oncogene, serine/threonine kinase)
